# Gardner Syndrome

Organism: Homo sapiens
Source: Rat Genome Database disease ontology annotations
Evidence codes: IAGP association of genotype and phenotype

A variant of ADENOMATOUS POLYPOSIS COLI caused by mutation in the APC gene (GENES, APC) on CHROMOSOME 5. It is characterized by not only the presence of multiple colonic polyposis but also extracolonic ADENOMATOUS POLYPS in the UPPER GASTROINTESTINAL TRACT; the EYE; the SKIN; the SKULL; and the FACIAL BONES; as well as malignancy in organs other than the GI tract.

Genes annotated directly (1):
- APC (APC regulator of Wnt signaling pathway): IAGP from ClinVar PMID:10077047; IAGP from ClinVar PMID:10094547; IAGP from ClinVar PMID:10982189; 3 more

Identifier: DOID:9009045
Synonyms: Gardner's syndrome; Gardner's Syndromes; Gardners Syndrome; Gardner syndromes; GS; POLYPOSIS, ADENOMATOUS INTESTINAL GARDNER SYNDROME
Parent terms: is a familial adenomatous polyposis; is a syndrome; is a Multiple Abnormalities
Child terms with annotated genes: Attenuated Adenomatous Polyposis Coli (1); Intestinal Polyposis, Osteomas, Sebaceous Cysts (1)
